sudden
Homo sapiens, Harmonizome dataset GeneRIF Biological Term Annotations

Set type: biological term
Association: gene-biological term associations from literature-supported statements describing functions of genes
Measurement: association by literature curation

Genes (111):
- ACADVL (acyl-CoA dehydrogenase very long chain)
- ACE (angiotensin I converting enzyme)
- ACTC1 (actin alpha cardiac muscle 1)
- ADCYAP1 (adenylate cyclase activating polypeptide 1)
- ADRA2B (adrenoceptor alpha 2B)
- ADRB1 (adrenoceptor beta 1)
- ADRB2 (adrenoceptor beta 2)
- AGT (angiotensinogen)
- AGTR1 (angiotensin II receptor type 1)
- AGTR2 (angiotensin II receptor type 2)
- ANXA5 (annexin A5)
- APOE (apolipoprotein E)
- BDNF (brain derived neurotrophic factor)
- CACNA1C (calcium voltage-gated channel subunit alpha1 C)
- CACNA2D1 (calcium voltage-gated channel auxiliary subunit alpha2delta 1)
- CACNB2 (calcium voltage-gated channel auxiliary subunit beta 2)
- CASQ2 (calsequestrin 2)
- CAV3 (caveolin 3)
- CCL2 (C-C motif chemokine ligand 2)
- CD14 (CD14 molecule)
- CFH (complement factor H)
- CPT2 (carnitine palmitoyltransferase 2)
- CRP (C-reactive protein)
- CYP2D6 (cytochrome P450 family 2 subfamily D member 6 (gene/pseudogene))
- DES (desmin)
- EDN1 (endothelin 1)
- F2 (coagulation factor II, thrombin)
- F5 (coagulation factor V)
- FBN1 (fibrillin 1)
- FEV (FEV transcription factor, ETS family member)
- FGB (fibrinogen beta chain)
- FKBP1B (FKBP prolyl isomerase 1B)
- FOS (Fos proto-oncogene, AP-1 transcription factor subunit)
- GJA1 (gap junction protein alpha 1)
- GJB2 (gap junction protein beta 2)
- GPC5 (glypican 5)
- GPD1L (glycerol-3-phosphate dehydrogenase 1 like)
- HCN1 (hyperpolarization activated cyclic nucleotide gated potassium channel 1)
- HCN2 (hyperpolarization activated cyclic nucleotide gated potassium and sodium channel 2)
- HCN3 (hyperpolarization activated cyclic nucleotide gated potassium channel 3)
- HCN4 (hyperpolarization activated cyclic nucleotide gated potassium channel 4)
- HEY2 (hes related family bHLH transcription factor with YRPW motif 2)
- HLA-DQB1 (major histocompatibility complex, class II, DQ beta 1)
- HLA-DRB1 (major histocompatibility complex, class II, DR beta 1)
- HSPA1A (heat shock protein family A (Hsp70) member 1A)
- HSPA1B (heat shock protein family A (Hsp70) member 1B)
- HSPA1L (heat shock protein family A (Hsp70) member 1 like)
- HSPD1 (heat shock protein family D (Hsp60) member 1)
- HTR1A (5-hydroxytryptamine receptor 1A)
- HTR2A (5-hydroxytryptamine receptor 2A)
- IL10 (interleukin 10)
- IL18 (interleukin 18)
- IL1A (interleukin 1 alpha)
- IL1B (interleukin 1 beta)
- IL6 (interleukin 6)
- IL6R (interleukin 6 receptor)
- ITGA2 (integrin subunit alpha 2)
- ITGB3 (integrin subunit beta 3)
- KCND3 (potassium voltage-gated channel subfamily D member 3)
- KCNE1 (potassium voltage-gated channel subfamily E regulatory subunit 1)
- KCNE2 (potassium voltage-gated channel subfamily E regulatory subunit 2)
- KCNH2 (potassium voltage-gated channel subfamily H member 2)
- KCNJ11 (potassium inwardly rectifying channel subfamily J member 11)
- KCNJ2 (potassium inwardly rectifying channel subfamily J member 2)
- KCNQ1 (potassium voltage-gated channel subfamily Q member 1)
- LIPC (lipase C, hepatic type)
- LMNA (lamin A/C)
- LUC7L3 (LUC7 like 3 pre-mRNA splicing factor)
- MAOA (monoamine oxidase A)
- MAP2 (microtubule associated protein 2)
- MMP1 (matrix metallopeptidase 1)
- MTHFR (methylenetetrahydrofolate reductase)
- MYBPC3 (myosin binding protein C3)
- MYH7 (myosin heavy chain 7)
- NOS1AP (nitric oxide synthase 1 adaptor protein)
- NOS3 (nitric oxide synthase 3)
- NPPB (natriuretic peptide B)
- NR3C2 (nuclear receptor subfamily 3 group C member 2)
- NTRK2 (neurotrophic receptor tyrosine kinase 2)
- PF4 (platelet factor 4)
- PHOX2B (paired like homeobox 2B)
- PKP2 (plakophilin 2)
- RBM25 (RNA binding motif protein 25)
- REN (renin)
- RGS9 (regulator of G protein signaling 9)
- RGS9BP (regulator of G protein signaling 9 binding protein)
- ROCK1 (Rho associated coiled-coil containing protein kinase 1)
- ROCK2 (Rho associated coiled-coil containing protein kinase 2)
- RYR1 (ryanodine receptor 1)
- RYR2 (ryanodine receptor 2)
- SCN10A (sodium voltage-gated channel alpha subunit 10)
- SCN1A (sodium voltage-gated channel alpha subunit 1)
- SCN3A (sodium voltage-gated channel alpha subunit 3)
- SCN3B (sodium voltage-gated channel beta subunit 3)
- SCN4B (sodium voltage-gated channel beta subunit 4)
- SCN5A (sodium voltage-gated channel alpha subunit 5)
- SLC6A4 (solute carrier family 6 member 4)
- SLC9A3 (solute carrier family 9 member A3)
- SNTA1 (syntrophin alpha 1)
- STIM2 (stromal interaction molecule 2)
- SULT1A1 (sulfotransferase family 1A member 1)
- TGFBR2 (transforming growth factor beta receptor 2)
- TH (tyrosine hydroxylase)
- TNF (tumor necrosis factor)
- TNNI1 (troponin I1, slow skeletal type)
- TNNT2 (troponin T2, cardiac type)
- TPH2 (tryptophan hydroxylase 2)
- TPM1 (tropomyosin 1)
- TRBV3-1 (T cell receptor beta variable 3-1)
- TTN (titin)
- VEGFA (vascular endothelial growth factor A)
